Nebenkern
Homo sapiens, Harmonizome dataset COMPARTMENTS Text-mining Protein Localization Evidence Scores 2025

A product of the fusion of the mitochondria during spermatogenesis. After the completion of meiosis the mitochondria of the spermatid collect along side the nucleus and fuse into two masses; these wrap around each other to produce the spherical Nebenkern. During flagellum elongation the Nebenkern unfolds and the two derivatives (major and minor mitochondrial derivatives) elongate down the axoneme. (Gene Ontology, GO_0016006)

Link: http://amigo.geneontology.org/amigo/term/GO:0016006
Set type: cellular component
Association: protein-cellular component associations from automated text-mining of biomedical literature
Measurement: association by text-mining

Genes (305):
LGALS4, ANLN, CPAP, PRKN, COG7, PINK1, COG5, MFN2, SASS6, PCNT, TRAK1, KLHL10, ODAD2, PRRT1B, SLC25A37, DAZ1, SHKBP1, CFAP20, SEPSECS, EXOC4, CNTROB, CBY1, DNAH3, CDK5RAP2, HTRA2,
NF2, CBY3, CEP135, CCDC157, EIF4G2, NUP62, PLK4, TEX29, FBXO7, RACGAP1, NUP58, STX5, CEP152, INCENP, MED12, NIN, NUP54, PLD6, TUBGCP3, TAF6, TRAK2, DNM1L, CCP110, SPAG4, REXO5,
RAB11A, CNTLN, PHC3, PDE4DIP, FIS1, PSMD6, MFN1, HFM1, TENT2, BOLL, MZT1, VDAC1, EXOC8, NME7, NEDD1, PARL, TENT5D, ENDOG, MICAL1, CROCC, DNAJC6, SPG7, KIFBP, PARK7, CDK1,
COPS5, TRIP11, DENR, AURKB, BRDT, DNM1, PLA2G6, BICD1, SULF1, H4C7, CNGA1, TUBGCP4, H4C15, RANBP1, SLC25A31, CASP3, DBI, CCDC112, TPT1, LAP3, MANF, SEPTIN4, PLK1, MRPL17, TRAPPC9,
NEDD8, DEFB1, HSPA2, ARF6, SPEM1, RPL10L, VAMP1, MARCHF5, TUBGCP2, DEFB126, SCAPER, GOLGA8B, PMFBP1, MFF, RPL22, OCRL, ELAC2, PYDC1, TOMM20, SSBP1, GAPDHS, UBE2D2, ERC2, HM13, GOLGA2,
RPL39L, WDR62, CAPZA3, AKAP9, MPV17L, CCDC63, TRAP1, SLC25A28, ABCD1, ALYREF, TBCA, NDUFS3, GOLPH3, CUL3, ARL5A, CEP295, HSP90AB1, TMEM97, H3C7, H3-3B, HSP90AA1, KIF4A, AASDHPPT, EIF4G1, PRL,
PLEK2, CNDP2, PSME4, CYTH3, PLEK, CHURC1-FNTB, SEPTIN6, MRPL4, LRP12, MED22, CNOT1, H3-5, H3-7, H3C13, PKN2, H3-4, MYC, MYO5C, GDAP1, PDCD10, TMEM37, MYO5A, TAF1C, KCNJ11, TTLL3,
TWNK, ZNF787, AFG3L2, CDIPT, NEURL4, RPS3, H2AZ2, PFN4, PFN3, BRD7, RAB35, MRGBP, PPIL2, TRH, DDX25, PITPNC1, USP30, CCNA1, AURKC, TTLL10, GDAP1L1, CYCS, RHOT1, TSGA10, ZW10,
PSMA8, SMU1, BRD2, TMEM63C, POC1A, UBA1, PHB2, FBF1, RHOT2, CLUH, GATD3, UBE2S, POC1B, KIF3A, ODAD1, CFDP1, BBS1, ARL13A, SYNCRIP, MYO5B, ESPL1, LBR, OFD1, CLIP2, PI4KB,
DEFB4A, POLGARF, LRP10, PFN1, DNAAF3, OSR1, MYO6, GOLPH3L, PTGDR, FOSL1, CCNA2, DDHD1, GOLGA1, SPATA18, CTPS2, SPATA6, RPS16, APAF1, EIF5, VPS72, PIWIL4, SUN5, ADD3, ALG6, RUVBL2,
MPG, ADD2, B9D2, MNS1, STOML2, SEPTIN1, ACTR10, COPS4, DYNC1H1, XPO1, NDE1, PSMF1, SEPTIN8, BRD8, NEXN, RAB4A, MYH14, LAMC2, GCC1, FCHSD2, MIURF, PPM1F, RINT1, ADD1, MEAF6,
BRD4, B9D1, TUBGCP5, CEPT1, TBX19, RPAP3, WWTR1, FSCN1, CUL1, PCCB, FUCA2, PARD3, SH3D19, CUL2, LPCAT3, PKMYT1, PNRC1, DNAAF11, KIF23, OSR2, PPP1R7, MIEF2, BIRC5, TOMM22, RND2,
COPS6, BRD3, DRC4, MYO19, ACOX1
